Transcription factor: PYGO2 (pygopus family PHD finger 2)
Species: Homo sapiens
Database: TransmiR v3, ChIP-seq

Level 1: binding at a predicted promoter (40):
- hsa-mir-4496
- hsa-mir-6872
- hsa-mir-12136
- hsa-mir-4663
- hsa-mir-125b-1
- hsa-mir-10396a
- hsa-mir-548e
- hsa-mir-762
- hsa-mir-4289
- hsa-mir-568
- hsa-let-7a-2
- hsa-mir-3646
- hsa-mir-6724-2
- hsa-mir-100
- hsa-mir-3193
- hsa-mir-1909
- hsa-mir-10526
- hsa-mir-582
- hsa-mir-5705
- hsa-mir-10396b
- hsa-mir-6724-4
- hsa-mir-3978
- hsa-mir-3648-1
- hsa-mir-4773-2
- hsa-mir-6863
- hsa-mir-6510
- hsa-mir-652
- hsa-mir-6529
- hsa-mir-10401
- hsa-mir-6724-1
- hsa-mir-4796
- hsa-mir-5186
- hsa-mir-6772
- hsa-mir-6724-3
- hsa-mir-3648-2
- hsa-mir-30a
- hsa-mir-6073
- hsa-mir-1277
- hsa-mir-3152
- hsa-mir-6846

Level 2: binding at a promoter supported by high-throughput data (7):
hsa-mir-1914, hsa-mir-21, hsa-mir-5692b, hsa-mir-600, hsa-mir-614, hsa-mir-647, hsa-mir-6848
